Diplopia
Homo sapiens, Enrichr library DisGeNET

Set type: genes associated with a disease
Resource: https://www.disgenet.org

Genes (15):
ATXN3 ERCC4 MYO5A PRNP TPP1 MAPT ERCC2 ATP1A2 ERCC3 SLC1A3 SERPINI1 ERCC5 TGFB1 CACNA1A CACNA1G
